Organism: Homo sapiens
Source: Rat Genome Database disease ontology annotations
Evidence codes: EXP inferred from experiment; IAGP association of genotype and phenotype

Genes annotated directly (2):
- APOE (apolipoprotein E): EXP from CTD; IAGP from ClinVar PMID:10213549; IAGP from ClinVar PMID:10432380; 2 more
- PSEN2 (presenilin 2): EXP from CTD; IAGP from ClinVar; IAGP from OMIM; 18 more

Disease: Alzheimer's disease 4
An Alzheimer's disease that has material basis in a mutation in the presenilin-2 gene (PSEN2) on chromosome 1q42.
Identifier: DOID:0110040
Synonyms: AD4; Alzheimer's disease 4, early onset; Alzheimer's disease type 4; Alzheimer disease 4; Alzheimer disease, familial, 4; Alzheimer disease, familial4
Parent terms: is a autosomal dominant disease; is a Alzheimer's disease
